Organism: Homo sapiens
Source: Harmonizome dataset WikiPathways Pathways 2014
Set type: pathway

Genes (361):
ABCF2 ACAA2 ACP2 ADAR ADIPOR2 ADPGK AMIGO2 ANKFY1 ANP32B ANXA2 AP3D1 ARCN1 ARF4 ARFIP2 ARHGDIA ARID1A ATAD3B ATG3 ATG9A ATP2A2 ATP6V0E1 ATRX AURKB BACE1 BACH1
BCKDHB BCL6 BRI3BP BRPF3 C1QBP CA12 CALCOCO2 CAND1 CAPG CCN1 CCND1 CCNG1 CD164 CDCP1 CDIPT CDK5RAP1 CDK5RAP3 CDK6 CDKN1B CDKN1C CDKN2A CEBPB CEP72 CHAF1A CHD1
CHMP2A CIAO2A CLDN1 CLOCK COL1A1 COL3A1 COL4A2 COMMD9 CORO1C CPNE8 CSDE1 CSNK1D CSRP1 CTDSP1 CTSC CUL4B CYP1B1 CYP51A1 DCAF7 DDX5 DHX15 DHX40 DMTF1 DNAJB1 DOCK5
DOCK7 E2F1 EGFR EHMT1 ELOVL5 EZH2 FADS1 FAR1 FBXW11 FERMT2 FNDC3A FNDC3B FSTL1 G6PD GAK GALNT1 GALNT7 GAS2L1 GATC GEMIN7 GFM1 GFPT1 GJA1 GNA13 GNAI2
GOLGA7 GRIK1-AS2 GRPEL2 GSTM4 HACD3 HAND2 HARS1 HDAC4 HES1 HMOX1 HNRNPM HOXA10-AS HOXA9 HOXC8 HOXD8 HSD17B12 IDH1 IFRD1 IGF2R IPO4 IQGAP3 ITGB4 KCNJ2 KIT KRAS
LAMC1 LAMTOR3 LAMTOR5 LCLAT1 LMNB2 LOC100506248 LOC728026 LRP1 LTN1 LUZP6 LY6K MAGT1 MAP3K8 MAPK14 MAT2A MATR3 MBNL1 MET MIR1-1 MIR1-2 MIR101-1 MIR101-2 MIR103A1 MIR103B1 MIR106A
MIR107 MIR122 MIR124-1 MIR124-2 MIR124-3 MIR1244-1 MIR1244-2 MIR1244-3 MIR127 MIR132 MIR133A1 MIR133A2 MIR133B MIR138-1 MIR138-2 MIR140 MIR141 MIR155 MIR15B MIR16-1 MIR16-2 MIR17 MIR181A1 MIR181A2 MIR181B1
MIR181B2 MIR181C MIR181D MIR1908 MIR196A1 MIR196A2 MIR196B MIR199A1 MIR199A2 MIR199B MIR206 MIR20A MIR20B MIR21 MIR221 MIR222 MIR23A MIR23B MIR24-1 MIR24-2 MIR26A1 MIR26A2 MIR27B MIR29A MIR29B1
MIR29C MIR3064 MIR3074 MIR30A MIR30B MIR30C1 MIR30C2 MIR30D MIR30E MIR34A MIR3591 MIR370 MIR375 MIR4745 MIR5047 MIR9-1 MIR9-2 MIR9-3 MIR92A2 MIRLET7A1 MIRLET7A2 MIRLET7A3 MIRLET7B MIRLET7E MPDU1
MPZL1 MRC2 MRM1 MRPS24 MRPS33 MTHFD2 MTPN MTRR MTX1 MYLIP MYO10 MYO1E NARS1 NEDD4 NELFCD NOTCH1 NOTCH2 NRP1 NT5E NUCB1 NUCLEOLIN NUFIP2 NXN P4HA2 PDLIM5
PDLIM7 PEDS1-UBE2V1 PGC PGM1 PGRMC1 PHC2 PHLDB2 PICALM PKM PLK1 PNP PODXL POGLUT3 POLD2 POLR2C POM121C PPIB PPIF PPL PPP1R7 PPP5C PRKCI PRPF40A PSAT1 PTBP1
PTGES3L PTGES3L-AARSD1 PTMA PTPA PTPRF PURA PXDN RAB34 RAB5C RAB6A RAD23B RAI14 RARS1 RB1 RCN2 RDH10 RHEB RHOB RRP8 RTN4 SCYL1 SDCBP SEC62 SERP1 SERPINE2
SLC12A2 SLC12A4 SLC1A4 SLC25A1 SLC25A22 SLC25A24 SLC38A1 SLC38A2 SLC4A10 SMC1A SNAP29 SNHG4 SNX6 SPTLC1 SRSF10 SRSF9 STX7 SYNE1 SYNE2 SYPL1 TCL1A TDG TERT TGFBR2 TMED10
TMED2 TMED3 TMED7 TMED7-TICAM2 TMEM109 TMEM43 TMEM59 TNFAIP2 TNFRSF10B TP53INP1 TPM1 TPM3 TPM4 TPPP3 TRAM1 TRIP13 TRMT1 TUBA1A TXN2 TYMS UBE2J1 UBE2S UBE2V1 UBE4A UNC93B1
UTP15 VEZT VPS39 VTI1B WDFY1 WDR11 WDR82 WNT5A YIF1B YWHAQ ZNF622

Gene list: miR-targeted genes in epithelium - TarBase(Homo sapiens)
